Venous Thromboembolism
Homo sapiens, DisGeNET, all sources

UMLS: C1861172
Class: Disease or Syndrome

Score 0.3 or more (8):
- F2 (coagulation factor II, thrombin)
- F5 (coagulation factor V)
- FGA (fibrinogen alpha chain)
- SERPINC1 (serpin family C member 1)
- PROC (protein C, inactivator of coagulation factors Va and VIIIa)
- TNF (tumor necrosis factor)
- PLAT (plasminogen activator, tissue type)
- SERPIND1 (serpin family D member 1)

Score 0.1 to 0.3 (133):
ABO, F10, VWF, PROCR, F8, FGG, F11, SLC44A2, CYP4V2, KNG1, LY86, TSPAN15, KLKB1, NDUFS3, ZFPM2, NME7, B3GAT2, AK4, ANK2, APEX1, ATP1B1, C4BPA, CHRM3, COX8A, CRP,
DNM2, ERCC3, F3, F9, EFEMP1, FGF14, FOLH1, GRK4, GRK5, HIC1, ITPR3, LPA, LRP4, MSRA, MTCP1, MTHFR, SERPINE1, PC, PEPD, PLCG2, PLEK, PRKCH, PROS1, RELN, PSMC3,
PTPRJ, SATB1, SELP, ST3GAL4, SURF4, TFPI, THBD, YEATS4, BLZF1, STX10, COX7A2L, TMPRSS11D, IER2, TBC1D5, MPHOSPH9, DLC1, IQGAP2, ADAM29, ADAMTS13, CACFD1, MGLL, COPZ1, KIFAP3, NCOA6, ZC3H3,
NUP205, SMG6, FNBP4, ABCB9, LEMD3, TSLIG3A, TRPC4AP, GBGT1, PHF21A, WWOX, A4GALT, SBNO1, TMLHE, AMBRA1, NLRP2, KBTBD4, FIRRM, CCDC181, PAPPA2, ARHGEF28, EBF2, FUNDC2, CSTPP1, BRCC3, CATSPERB,
TRPM3, ITCH, C1orf198, PLXDC2, NAV2, RSAD2, PLXNA4, PCMTD1, TSEN15, TC2N, DNAI3, ARMH4, SYT6, FBXO15, ATXN7L1, NAALADL2, FGF14-IT1, LINC00877, F11-AS1, LINC00299, PSMA3-AS1, NUGGC, UBA6-DT, FAM228A, TMLHE-AS1,
LINC02401, LINC01231, OSMR-DT, LINC00970, ZFPM2-AS1, LINC01681, LINC02476, LINC02641

Score below 0.1, mostly text-mined (237):
ALB ACE JAK2 IL6 PDPN VKORC1 ESR1 ACAD8 CPB2 CYP2C9 EPO HABP2 IDH1 NOS3 VEGFA C20orf181 APC CALR CYP19A1 EGFR F2R F13A1 CXCL8 LRP1 PLG
REN SMUG1 GP6 A2M ACTB ALK ANXA5 CAT CD63 EGF ELK3 EPHB1 HMOX1 IL10 ITGB3 KRAS LEP MBL2 PLA2G1B PON1 PTH RPE65 SELE SHBG SLC5A2
SLC6A2 TP53 TKTL1 CYP4F2 PLA2G15 MARCHF1 ACSS2 APOM P2RY12 FTO ASRGL1 ACCS ASPG ABL1 ACR ADRA2A ADRB2 ANGPT1 ANGPT2 APP KLK3 ATD RERE ADGRB3 BCR
BID VPS51 KYAT1 CD14 ENTPD1 CD59 CEACAM5 CEBPD CETP CEACAM3 CEACAM7 CHI3L1 LYST CCR5 CP CSF3 CTSG CYP1A1 CYP1A2 CYP3A5 DHFR DNAH5 DPP4 EDN1 MARK2
EPOR EXT1 F7 F12 FCGR3A FCGR3B FGB FLOT2 FN1 FTL GAS6 GFRA1 GPI HFE HP ERAS IDH2 IL4 IL4R IL13 ITGB1 LDLR LGALS3BP LPL LRPAP1
LTC4S EPCAM MMP3 MTR NFE2L2 NFKB1 NHS NT5E P2RY1 PRKN PCBD1 SERPINA5 PECAM1 PGR PLA2G2A POU3F1 PPL PRKCD PRTN3 PSD PSG2 PTS RAN ROS1 RPL5
RPL9 S100A8 S100A9 ACSM3 CCL2 SELPLG TRIM21 TAT TGFB1 TGFB2 TGFB3 TM7SF2 TPO HIRA TWIST1 TNFSF4 YWHAZ CSRP3 H3C1 H3C4 H3C3 H3C6 H3C11 H3C8 H3C12
H3C10 H3C2 PLA2G6 TNFRSF25 NR1I2 WASF1 KYNU H3C7 RPL23 RAPGEF5 DNAJC6 TNFSF15 G3BP1 DURS1 MMRN1 NT5C2 SV2C RIMS1 PANX1 GCA DNAI1 ADAMDEC1 SERPINA10 MRPL37 CLEC1B
PLA1A TMBIM4 TLR9 PACC1 IMPACT SAGE1 STAB2 EAF2 KYAT3 HAMP ACE2 INF2 PAGR1 SLC52A2 SCUBE1 FHDC1 MUC16 SFXN1 ANTXR2 PWAR1 PLB1 PCSK9 COPD BLOC1S2 OR10A4
DNAAF3 PEAR1 CRIP3 MIR136 MIR149 MIR150 MIR30C1 MIR30C2 MIR320A MIR499A MIR532 LOC100130298
